CD248 (Homo sapiens): relations recorded in MSigDB transcription factor motif sets

CD248 has its expression controlled by EBF2; ETS1; ETS2; GTF2A1; GTF2A2; GTF3A; MAZ; MEIS1; NKX2-1; RXRB; SP3; SRF; VDR.